GO term: head morphogenesis
Species: Macaca mulatta
Database: Gene Ontology annotations
Description: The process in which the anatomical structures of the head are generated and organized. The head is the anterior-most division of the body.
Identifier: GO:0060323
Parent terms: is a anatomical structure morphogenesis; part of body morphogenesis; part of head development
Child terms with annotated genes: face morphogenesis (13)
Aspect: biological process
Evidence codes: IEA electronic annotation

Genes annotated directly: involved in, IEA (4):
ANKRD11, ATP6AP2, SSBP3, STRA6

Further genes annotated to more specific terms (12):
- CRISPLD1 (cysteine rich secretory protein LCCL domain containing 1)
- CRISPLD2 (cysteine rich secretory protein LCCL domain containing 2)
- EP300 (E1A binding protein p300)
- MSX1 (msh homeobox 1)
- NIPBL (NIPBL cohesin loading factor)
- PRICKLE1 (prickle planar cell polarity protein 1)
- PTPN11 (protein tyrosine phosphatase non-receptor type 11)
- RAB3GAP1 (RAB3 GTPase activating protein catalytic subunit 1)
- RRAS (RAS related)
- TGFB1 (transforming growth factor beta 1)
- TGFB2 (transforming growth factor beta 2)
- TGFB3 (transforming growth factor beta 3)
